HOXD12 (homeobox D12)
Homo sapiens, ChEA3 tissue library, liver

Content: genes co-expressed with the factor in samples of this tissue

Co-expressed genes (300):
RP3-425C14.7, EIF1AXP2, EVX2, KB-1247B1.1, RBMXL3, RP11-346J10.3, RP11-185O21.1, RP11-344N17.6, DDX43P1, AC104297.1, RP5-1106H14.1, RP11-451O18.1, ERHP1, RP11-308D16.1, RP5-1121H13.1, RP11-54I5.1, RP11-584P21.4, CYCSP35, ATP5PBP7, FAF2P1, MAPK6P4, SUMO2P6, MTCYBP15, TRPM6, AC009506.2,
RP11-708H21.1, KRTAP5-4, MALRD1, RP5-862P8.3, CTD-2033A16.2, DBX1, ATP4A, RP11-435I10.5, RPS6P7, HTATSF1P1, RP11-612J15.3, AFG3L2P1, VDAC1P6, MMP16, RP3-468K18.7, THEM7P, UBTFL9, SLC26A2, AC080125.1, KLHL1, KCNK16, OR2A13P, RP11-358L22.2, RPL9P16, RP5-994D16.11,
RP11-820K3.2, RP3-468K18.5, ZNF536, CYP2T3P, SOSTDC1, GS1-304P7.2, KIAA1210, RP11-146N23.1, EYA1, ZNF284, RP11-503N18.5, RPL3, RP11-350G24.2, HMGN1P14, RP11-451G4.2, RP11-28P17.3, ZNF66, APOOP1, UBE2V1P2, RP11-43P5.1, LLNLF-187D8.1, RPGRIP1, OR7E148P, CELF5, RP11-93O17.2,
CTD-2554C21.1, CTD-2049O17.1, PCDHB1, ISL1, AC007325.3, AC023491.1, RP11-477G18.1, MARCKSL1P1, OR52W1, CPEB1, ADGRL3, SYT14, PPIL6, CDX1, HOXD13, RP11-112L18.1, EEF1GP7, LRRC37A, RPS2P45, ADRB1, PTCHD3P3, TRIML2, RP11-552E4.3, SLC60A2P1, MAB21L1,
RP11-529H22.1, FBXL17, CPA2, CTD-2062F14.2, RP11-537I16.2, RP4-713B5.2, ZSCAN23, FAM110D, H3C9P, SERAC1, PLB1, RPL6P21, MYO3B, MYOG, CSF2RA, BTF3L4P1, RP11-346C16.1, DCLRE1C, NEK8, PCNX2, CACNA1A, ANKRD20A18P, SLITRK4, PIGX, NPM1P46,
PCDHA8, RPS3AP46, DNAJB5P1, KCNA4, GCM1, RP5-928E24.4, ZNF268, TRIM72, RNASEH2B, HNRNPKP4, AC003002.6, RP11-480I12.2, DCUN1D3, CD3G, CNKSR2, ZNF70, CHCHD4P5, FAM110B, ALG14, TFAP2B, VDAC1P7, FAT4, AC083899.1, SPATA31F1, GBP1P1,
FGF18, BNIP5, AC004386.4, COL11A1, PARD6B, SLC30A7, GDPGP1, GABBR2, SLC26A4, PLAG1, USF1, HPCAL4, SCRG1, CFAP157, C19orf44, CDC42SE1, WASF1P1, ZNF688, MTHFD2P1, LRCH2, GPR85, CDKL1, BCDIN3D, RP11-154D6.2, RSRC1,
GPATCH2, LMO3, TRO, KLHL30, RNASEH1, CILP, ELAVL3, GDAP2, RPSAP63, ZNF587P1, RAD52, EFR3B, KXD1, RPL34P18, REC114, RPL23A, MAGED4, GRM7, PPM1N, SENP2, WNT3, COX11P1, RPL7AP64, TOX4, CDR1,
OPRK1, LRRC19, EMX2, ARHGAP44, ZNF100, DNASE1, DPP6, CTC-559E9.13, ZNF320, MTND1P8, CTD-2299E8.1, CNR2, IL5RA, OSR2, MIMS1, AC069213.4, RP4-569D19.5, PTCH1, FAM76A, ZNF333, PRKG2, FGF8, SLC25A48, AC018865.11, RP11-140L24.3,
RP11-540D14.8, RPL7P29, RBM14-RBM4, SLC5A12, CEP83, COL14A1, SI, DNAJC19P4, CCND2, AC069368.3, RP4-718P11.1, CHST5, RP11-161H23.8, ARHGAP28, AP004290.1, ANKRD13D, ZNF546, BMP3, ZNF280A, ZNF652, ZNF527, SUZ12P1, LNP1, NOP56, RP11-113I24.1,
BLTP3A, RP11-111M22.2, RBBP8NL, UBTFL11, LRRC4C, GRM3, ZNF280B, CCNG2, IL1RAPL1, RP11-354K4.1, NOP58, TRIM41, TIAL1, TNFRSF13C, C10orf67, GRIA4, SHOX, AC091493.1, CCNB1IP1P3, NDNF, TIMM50, BTNL3, CEP152, SFI1, ROR1,
SCUBE1, NXPE1, HS6ST3, ZDHHC15, SNHG33, SLC26A7, EPHA6, RP11-701H24.9, CABYR, FOXP2, PAFAH1B2, NUTM2HP, SMARCC2, GLS, COL15A1, RPL39P25, RP11-631M21.7, THSD7B, C1QTNF8, EGFL6, RP11-210N13.1, RP11-480G7.2, ALX1, COL8A2, TSPYL3
